Pathway: Glycogenosis, Type VII. Tarui Disease
Species: Rattus norvegicus
Database: SMPDB, Enrichment Map gene sets
Identifier: SMP0120815
Note: members projected from human orthologs

Genes (10):
- Pgam2 (phosphoglycerate mutase 2)
- Hk2 (hexokinase 2)
- Pfkm (phosphofructokinase, muscle)
- Tpi1l2 (triosephosphate isomerase 1 like 2)
- Aldoa (aldolase, fructose-bisphosphate A)
- G6pc1 (glucose-6-phosphatase catalytic subunit 1)
- Pklr (pyruvate kinase L/R)
- Galm (galactose mutarotase)
- Gpi (glucose-6-phosphate isomerase)
- Eno1 (enolase 1)
